protein kinase regulator activity
Homo sapiens, Harmonizome dataset GO Molecular Function Annotations 2023

Modulates the activity of a protein kinase, an enzyme which phosphorylates a protein. (Gene Ontology, GO_0019887)

Link: http://amigo.geneontology.org/amigo/term/GO:0019887
Set type: molecular function
Association: gene-molecular function associations from curated gene annotations
Measurement: association by literature curation

Genes (104):
- AGAP2 (ArfGAP with GTPase domain, ankyrin repeat and PH domain 2)
- AKT1 (AKT serine/threonine kinase 1)
- ANKRD54 (ankyrin repeat domain 54)
- APC (APC regulator of Wnt signaling pathway)
- CAB39 (calcium binding protein 39)
- CCNA1 (cyclin A1)
- CCNA2 (cyclin A2)
- CCNB1 (cyclin B1)
- CCNB2 (cyclin B2)
- CCNB3 (cyclin B3)
- CCNC (cyclin C)
- CCND1 (cyclin D1)
- CCND2 (cyclin D2)
- CCND3 (cyclin D3)
- CCNE1 (cyclin E1)
- CCNE2 (cyclin E2)
- CCNF (cyclin F)
- CCNG1 (cyclin G1)
- CCNG2 (cyclin G2)
- CCNH (cyclin H)
- CCNI (cyclin I)
- CCNI2 (cyclin I family member 2)
- CCNJ (cyclin J)
- CCNJL (cyclin J like)
- CCNL2 (cyclin L2)
- CCNO (cyclin O)
- CCNP (cyclin P)
- CCNQ (cyclin Q)
- CCNY (cyclin Y)
- CDK4 (cyclin dependent kinase 4)
- CDK5R1 (cyclin dependent kinase 5 regulatory subunit 1)
- CDKN1A (cyclin dependent kinase inhibitor 1A)
- CDKN1B (cyclin dependent kinase inhibitor 1B)
- CDKN1C (cyclin dependent kinase inhibitor 1C)
- CNPPD1 (cyclin Pas1/PHO80 domain containing 1)
- CSNK2B (casein kinase 2 beta)
- CXCL10 (C-X-C motif chemokine ligand 10)
- DAXX (death domain associated protein)
- DBF4B (DBF4B-CDC7 kinase regulatory subunit)
- DNAJC3 (DnaJ heat shock protein family (Hsp40) member C3)
- DUS2 (dihydrouridine synthase 2)
- DUSP19 (dual specificity phosphatase 19)
- ELP3 (elongator acetyltransferase complex subunit 3)
- ELP4 (elongator acetyltransferase complex subunit 4)
- EPO (erythropoietin)
- ETFA (electron transfer flavoprotein subunit alpha)
- FAF1 (Fas associated factor 1)
- GCN1 (GCN1 activator of EIF2AK4)
- GMFB (glia maturation factor beta)
- GMFG (glia maturation factor gamma)
- GPRC5A (G protein-coupled receptor class C group 5 member A)
- GPRC5B (G protein-coupled receptor class C group 5 member B)
- GPRC5C (G protein-coupled receptor class C group 5 member C)
- GPRC5D (G protein-coupled receptor class C group 5 member D)
- GSKIP (GSK3B interacting protein)
- HEXIM1 (HEXIM P-TEFb complex subunit 1)
- ITPRIP (inositol 1,4,5-trisphosphate receptor interacting protein)
- KIDINS220 (kinase D interacting substrate 220)
- MAP2K1 (mitogen-activated protein kinase kinase 1)
- MAP3K20 (mitogen-activated protein kinase kinase kinase 20)
- MAPK8IP1 (mitogen-activated protein kinase 8 interacting protein 1)
- MARK2 (microtubule affinity regulating kinase 2)
- MBIP (MAP3K12 binding inhibitory protein 1)
- MCM2 (minichromosome maintenance complex component 2)
- MOB1A (MOB kinase activator 1A)
- MOB1B (MOB kinase activator 1B)
- MOB2 (MOB kinase activator 2)
- MOB3A (MOB kinase activator 3A)
- MOB3B (MOB kinase activator 3B)
- MOB3C (MOB kinase activator 3C)
- MT3 (metallothionein 3)
- NCK1 (NCK adaptor protein 1)
- NCKAP1L (NCK associated protein 1 like)
- NEK9 (NIMA related kinase 9)
- NPM1 (nucleophosmin 1)
- PARVA (parvin alpha)
- PDE8A (phosphodiesterase 8A)
- PPP1R1B (protein phosphatase 1 regulatory inhibitor subunit 1B)
- PRKAG1 (protein kinase AMP-activated non-catalytic subunit gamma 1)
- PRKAG2 (protein kinase AMP-activated non-catalytic subunit gamma 2)
- PRKAR1A (protein kinase cAMP-dependent type I regulatory subunit alpha)
- PRKAR1B (protein kinase cAMP-dependent type I regulatory subunit beta)
- PRKAR2A (protein kinase cAMP-dependent type II regulatory subunit alpha)
- PRKAR2B (protein kinase cAMP-dependent type II regulatory subunit beta)
- PRKRIP1 (PRKR interacting protein 1)
- QARS1 (glutaminyl-tRNA synthetase 1)
- RGCC (regulator of cell cycle)
- RPLP1 (ribosomal protein lateral stalk subunit P1)
- RPTOR (regulatory associated protein of MTOR complex 1)
- SH3BP5 (SH3 domain binding protein 5)
- SH3BP5L (SH3 binding domain protein 5 like)
- SMCR8 (SMCR8-C9orf72 complex subunit)
- SNCA (synuclein alpha)
- SOCS1 (suppressor of cytokine signaling 1)
- SOCS3 (suppressor of cytokine signaling 3)
- SPDYA (speedy/RINGO cell cycle regulator family member A)
- SPRY4 (sprouty RTK signaling antagonist 4)
- STK11 (serine/threonine kinase 11)
- STRADA (STE20 related adaptor alpha)
- TAOK3 (TAO kinase 3)
- TRIB1 (tribbles pseudokinase 1)
- WNK1 (WNK lysine deficient protein kinase 1)
- WNT11 (Wnt family member 11)
- YWHAB (tyrosine 3-monooxygenase/tryptophan 5-monooxygenase activation protein beta)
